Phenotype: abnormal intraocular pressure
Species: Mus musculus
Database: Mouse Genome Informatics, Mammalian Phenotype annotations of single-gene genotypes
Description: anomaly in the amount of force per unit area exerted by the intraocular fluid within the eye
Identifier: MP:0005257
Parent terms: is a abnormal eye physiology
Child terms with annotated genes: ocular hypertension (12); ocular hypotension (4)

Genes whose perturbation gives this phenotype (4):
- Best2 (bestrophin 2): Best2<tm1Dgen>/Best2<tm1Dgen> PMID:18385076; Best2<tm1Dgen>/Best2<+> PMID:18385076
- Lepr (leptin receptor): Lepr<db>/Lepr<db> PMID:11532192
- Myoc (myocilin): Myoc<tm2.1Rjo>/Myoc<tm2.1Rjo> PMID:16954374
- Tyr (tyrosinase): Tyr<c-2J>/Tyr<c-2J> PMID:11532192

Further genes annotated to more specific terms (15):
Adora3, Bmp4, Col1a1, Gucy1a1, Lmx1b, Mirc33, Pitx2, Prss56, Prxl2b, Rock1, Rock2, Sh3pxd2b, Tdrd7, Trpv4, Vav2
